Disease: Atypical hypotonia-cystinuria syndrome
Species: Homo sapiens
Database: Orphanet rare diseases and associated genes
Description: A form of hypotonia-cystinuria type 1 syndrome characterized by mild to moderate intellectual disability in addition to classic hypotonia-cystinuria syndrome phenotype (cystinuria type 1, generalised hypotonia, poor feeding, growth retardation, and minor facial dysmorphism).
Identifier: ORPHA:238523
Parent terms: is a Hypotonia-cystinuria type 1 syndrome

Associated genes (3):
- CAMKMT (calmodulin-lysine N-methyltransferase): role in the phenotype, PMID:18234729
- PREPL (prolyl endopeptidase like): role in the phenotype, PMID:18234729
- SLC3A1 (solute carrier family 3 member 1): role in the phenotype, PMID:18234729
